# forebrain regionalization

Organism: Danio rerio
Source: FishEnrichr library Phenotype GeneRIF Predicted zscore
Set type: genes predicted for the term from their co-expression with genes already linked to it

Genes (37):
cacna1ab col9a1b ctnnb1 diras1a dpysl3 dzip1 ebf3a egf entpd5a her2 hsp70.3 hsp90aa1.2 ihhb isl1a islr2 jmjd6 kcnip3b kidins220b kif7 lef1 mespbb mgp mkxa ncs1a neurod1
ntn1b olfm1a otx1 rac3b rad51 rasl11b scube1 shhb sox2 tshz1 wnt1 zic2a
